# organic acidemia

Organism: Homo sapiens
Source: DISEASES (Jensen lab), knowledge channel; confidence from 1 to 5

An amino acid metabolic disorder that disrupts normal amino acid metabolism causing a building up of branched-chain amino acids.

Genes annotated directly (3):
- BCKDHA (branched chain keto acid dehydrogenase E1 subunit alpha): confidence 5, MedlinePlus | confidence 4, UniProtKB-KW
- BCKDHB (branched chain keto acid dehydrogenase E1 subunit beta): confidence 5, MedlinePlus | confidence 4, UniProtKB-KW
- DBT (dihydrolipoamide branched chain transacylase E2): confidence 5, MedlinePlus | confidence 4, UniProtKB-KW

Genes annotated directly: confidence 5, MedlinePlus (18):
- DNAJC19 (DnaJ heat shock protein family (Hsp40) member C19)
- PCCB (propionyl-CoA carboxylase subunit beta)
- SERAC1 (serine active site containing 1)
- AUH (AU RNA binding methylglutaconyl-CoA hydratase)
- GCDH (glutaryl-CoA dehydrogenase)
- PCCA (propionyl-CoA carboxylase subunit alpha)
- IVD (isovaleryl-CoA dehydrogenase)
- PPM1K (protein phosphatase, Mg2+/Mn2+ dependent 1K)
- MMADHC (metabolism of cobalamin associated D)
- MCEE (methylmalonyl-CoA epimerase)
- MMAA (metabolism of cobalamin associated A)
- TAFAZZIN (tafazzin, phospholipid-lysophospholipid transacylase)
- OPA3 (outer mitochondrial membrane lipid metabolism regulator OPA3)
- MMAB (metabolism of cobalamin associated B)
- MMUT (methylmalonyl-CoA mutase)
- DLD (dihydrolipoamide dehydrogenase)
- ACSF3 (acyl-CoA synthetase family member 3)
- CLPB (ClpB family mitochondrial disaggregase)

Identifier: DOID:0060159
Synonyms: organic acid metabolism disorder; organic aciduria
Parent terms: is a amino acid metabolic disorder
Child terms with annotated genes: 3-methylglutaconic aciduria (6); glutaric acidemia I (1); combined malonic and methylmalonic acidemia (1); propionic acidemia (2); methylmalonic acidemia (5); isovaleric acidemia (1); maple syrup urine disease (5)
